ornithine carbamoyltransferase activity
Homo sapiens, Gene Ontology annotations

Catalysis of the reaction: carbamoyl phosphate + L-ornithine = phosphate + L-citrulline.

Identifier: GO:0004585
Parent terms: is a carboxyl- or carbamoyltransferase activity
Aspect: molecular function
Evidence codes: EXP inferred from experiment; IBA biological aspect of ancestor; IDA direct assay; IEA electronic annotation

Genes annotated directly (1):
- OTC (ornithine transcarbamylase): enables, IDA PMID:2556444; EXP PMID:6372096; IDA PMID:8112735; IEA; 1 more
